microRNA set: DARS2
Species: Homo sapiens
Database: miEAA, miRTarBase mature

microRNAs (74):
hsa-miR-1200, hsa-miR-1245a, hsa-miR-146a-3p, hsa-miR-186-5p, hsa-miR-1976, hsa-miR-20b-3p, hsa-miR-2114-5p, hsa-miR-2116-3p, hsa-miR-222-3p, hsa-miR-24-3p, hsa-miR-2861, hsa-miR-30a-5p, hsa-miR-3116, hsa-miR-3199, hsa-miR-34b-3p, hsa-miR-3614-5p, hsa-miR-365a-5p, hsa-miR-365b-5p, hsa-miR-3664-5p, hsa-miR-3929, hsa-miR-4265, hsa-miR-4266, hsa-miR-4279, hsa-miR-4284, hsa-miR-4296,
hsa-miR-4322, hsa-miR-4324, hsa-miR-4438, hsa-miR-4478, hsa-miR-4539, hsa-miR-455-5p, hsa-miR-4640-5p, hsa-miR-4695-5p, hsa-miR-4713-5p, hsa-miR-4714-5p, hsa-miR-4722-3p, hsa-miR-4722-5p, hsa-miR-4726-5p, hsa-miR-4768-3p, hsa-miR-4779, hsa-miR-4794, hsa-miR-485-5p, hsa-miR-504-5p, hsa-miR-514a-5p, hsa-miR-532-3p, hsa-miR-544b, hsa-miR-552-3p, hsa-miR-5588-3p, hsa-miR-5690, hsa-miR-6134,
hsa-miR-640, hsa-miR-6500-3p, hsa-miR-6504-3p, hsa-miR-6508-3p, hsa-miR-660-3p, hsa-miR-661, hsa-miR-664a-5p, hsa-miR-6727-3p, hsa-miR-6732-3p, hsa-miR-6735-3p, hsa-miR-6747-3p, hsa-miR-6791-3p, hsa-miR-6829-3p, hsa-miR-6840-3p, hsa-miR-6853-5p, hsa-miR-6869-5p, hsa-miR-6872-3p, hsa-miR-6884-5p, hsa-miR-7151-3p, hsa-miR-7977, hsa-miR-8052, hsa-miR-8057, hsa-miR-8062, hsa-miR-8079
